Organism: Homo sapiens
Source: miEAA, NPInter mature

microRNAs (32):
- hsa-miR-939-5p
- hsa-miR-218-1-3p
- hsa-miR-1202
- hsa-miR-31-3p
- hsa-miR-28-3p
- hsa-miR-330-3p
- hsa-miR-296-3p
- hsa-miR-3139
- hsa-miR-3196
- hsa-miR-885-3p
- hsa-miR-6893-3p
- hsa-miR-3182
- hsa-miR-4282
- hsa-miR-3180-3p
- hsa-miR-331-3p
- hsa-miR-1301-3p
- hsa-miR-326
- hsa-miR-26a-2-3p
- hsa-miR-592
- hsa-miR-216a-3p
- hsa-miR-646
- hsa-miR-328-3p
- hsa-miR-486-3p
- hsa-miR-545-3p
- hsa-miR-26a-1-3p
- hsa-miR-708-3p
- hsa-miR-362-5p
- hsa-miR-370-3p
- hsa-miR-214-5p
- hsa-miR-630
- hsa-miR-127-5p
- hsa-miR-22-3p

microRNA set: DDX56
